Organism: Mus musculus
Source: Enrichr library ENCODE TF ChIP-seq 2015
Set type: target genes near binding peaks of a transcription factor in ChIP experiments
Resource: http://genome.ucsc.edu/ENCODE/downloads.html

Genes (1999):
Phactr4, Wdr53, Golga3, Sgpp1, Med1, Siral2, H2aj, Pi4ka, Lrig2, Cep20, Fmnl3, Clasp2, Prkcb, 1810062O18Rik, Sf3a1, Prkd2, Rabgap1, Map2k4, Hdgf, Terf2ip, Elovl1, A930007I19Rik, Slc6a6, Flcn, Wdr55,
Nucb1, Sptan1, Icmt, Vps37b, Prrc1, Flii, Pdlim7, Gstp1, Cdkn1b, Slc2a8, Edc4, Acot2, E2f7, Ccar1, Rab5b, Agps, Snd1, Gclc, Clk4, Uimc1, Vhl, Chtf8, Ddx21, Foxo1, Gm20756,
C2cd5, Atxn1l, Fbxl12os, Tex22, Notch2, Praf2, Id2, Trap1, Glb1, Gmfb, Gm16677, Kat14, Pcf11, Ebpl, Zfp110, Phpt1, Fan1, Med27, Zfp568, Mob1a, Prdx6, Rasa3, AW209491, Rac1, Spdl1,
Myh9, Pofut2, Eif2b5, Marcksl1, Ubac1, Zfp280c, Kiss1r, Arih2, Ssrp1, Rnf170, Pdxk, Agpat1, Prxl2a, Ccr7, Nudcd2, Ankrd39, Vma22, Rad18, Pdcd7, Cfap210, Irf2bpl, Inpp5e, Map2k5, Cpsf6, Ldah,
Clic1, Zswim3, Traf4, Prdm1, Rbm10, Ints5, Oip5, Nt5c3b, Cops8, Nsmce3, Nsun5, H2-T11-ps, Mir132, Pitrm1, Afg1l, Cdnf, Wdr74, Lnx2, Uqcc6, Rogdi, Prmt2ip, Brcc3, Rtraf, Ranbp3, Maip1,
Whrn, Gm6793, Ovca2, Mkrn1, Rps16, Dcp2, Zfp935, Polr2k, Coq10b, Bcdin3d, Bst2, Tnpo2, Plekha4, Snapin, Tfdp2, Haus1, Arhgap19, 4930502E09Rik, Kiz, Ccdc86, Ndufc2, Ssr2, Avl9, Atic, Gmppa,
Ago3, Tada2a, 4930583K01Rik, Dot1l, Stard3, Uap1l1, Herpud2, Mir3960, Htt, Mob2, Leng8, Bloc1s2, Mterf3, Fam50a, Nup37, Fos, Cox5a, Slc10a3, Abl2, Pepd, Rad54b, Mthfsd, Polr3b, Naf1, Nfkb1,
Cstf3, Rpl31, Tsr2, Cog2, Miip, Tm9sf2, Ube2z, Qsox2, Chaf1b, Cebpg, Recql4, Nap1l2, Cdca4, Was, Nup54, Zfp7, Ppil3, Nsdhl, Rhot1, Hvcn1, Zfp160, Plod1, H2bc12, Ankrd44, Dbt,
Hace1, Psmd10, Lrrc58, Mcm2, Cers5, Bbx, Hnrnpr, Cdc23, Birc6, Rack1, Msmo1, Tgds, Rnu12, Coro7, Ell2, Oxld1, Tubgcp6, Pdia3, Rabl3, Zdhhc4, Stk10, Ascc3, Dhx9, Mrpl9, Hdac3,
H2-Eb1, Focad, Itpkc, Flot2, Sertad1, Plekha8, Immp1l, Repin1, Rpl29, Pttg1, 5430416N02Rik, Wdfy4, Fam149b, Lrrc56, Pou4f1, Slc9a1, Tmem33, Msto1, Cep85, Tceal9, Psmc6, Mipol1, Cenpe, Terf2, Tcea1,
Dcaf8, Rbmxl1, Ppdpf, Dtl, Zc3hav1, Rsl1, Rab11fip1, Aimp2, B4galnt1, Snapc4, Rab8b, Ier3, Nsl1, Atp23, Ralgapa2, Parn, Mkrn2, Idh2, Rtn4, Cdk5rap1, Mapk8, Cd40, Sptssa, Slc11a2, Fggy,
Engase, Zkscan8, 2610005L07Rik, Gm10785, Ndfip2, Mrfap1, Zhx1, Dcxr, Nup43, Dhcr24, Mif4gd, Cltb, Dynlt1b, Nf2, Elp2, Adm, Ercc4, Plcg1, Nrp2, Tob2, Mis18a, Reep5, 6330418K02Rik, Abhd8, Rbm12,
Pdgfa, Cntrob, Kif18a, Mad2l1bp, Dolk, Akr7a5, Cyb5b, Xrn1, Cpt2, Bag5, Lrrc8a, Atp5mf, Nelfa, Kpna3, Lrrc20, Vps8, Mfap1b, Hexb, Tmppe, Ggact, Stard7, Txnrd3, Ube2v2, 1110059G10Rik, Slc16a10,
H2ac15, Nit1, Bcl2l13, Kidins220, Plpp6, Scarb2, Ccdc66, Zc3hav1l, Creg1, Gtf3c2, Pdzd8, Trpc4ap, Taf2, Ptbp2, Fbxl9, Ticam1, I730030J21Rik, Nelfe, A730017L22Rik, Atg16l2, Lyrm2, Ints2, Nudt18, Fscn1, Prps1l3,
Sbno2, Ccdc62, Wbp1, Srrd, Capn10, E230016M11Rik, Capn7, Rgcc, Dhrs1, Dus2, Stat3, Chic2, Thoc2, Cyp51, Atmin, Polr3d, Chd4, Zxdc, Ppid, Slc30a9, Entpd6, Clint1, Alg3, Map2k1, Vma12,
H2-Q9, Dram2, Fibp, Zfp866, Ndor1, Gnb1, Trim32, Gemin6, 4930405A21Rik, Asl, Ercc6, Rhobtb2, Chmp1b, Nutf2, Utp23, Tsc2, Ncaph, C1qbp, Helz2, Brms1l, Paqr3, H2-K1, Ttc17, Gm10033, Coq9,
MARC2, Cnep1r1, Cebpz, Uprt, Tmem183a, Sik2, Tmem203, Orc5, Tbc1d16, Taf13, Isyna1, Zfp335, Mrtfb, 1810044D09Rik, Arnt, Thoc5, Rbm45, Slc20a1, Mir1934, Rras2, Zfp422, Rbm38, Napsa, Spag7, Dusp14,
Slfn2, Pms1, Snu13, Cldn25, Actr10, Cdc16, Abhd17c, Mcrip2, Itm2b, Spg11, Sbf1, Lcmt1, Abhd17a, Tspan5, Iqgap1, Stxbp2, Bpnt2, Jmjd7, Ctnnb1, Pycr2, F420014N23Rik, Rps2, Tigit, Pcyt2, Fbxo10,
Mospd3, Brd2, Ier5l, Tubb6, Sertad2, 1810012K16Rik, Eefsec, Cyth4, Nedd1, Trim27, Selenos, Dnaja4, Mars2, Lss, Kcnq1ot1, Fam220a, Slc26a2, Pex11g, Vps51, 4921531C22Rik, Rc3h1, Cabyr, Hprt1, Ikbkg, Mettl5,
Cyren, Rars2, Pias3, Polr1h, Rnd1, Magoh, Parg, Magt1, Cryzl1, Pom121, Klhl11, Lmna, Zfp664, Alkbh7, Sec16b, Mrps33, BC003965, Lmnb2, Ccnc, Slc39a7, Nckipsd, Tnfrsf13c, Ift88, Cdca7l, Gtf3a,
Cdk1, Zfp619, Coq3, Ap2b1, H2-DMb1, Nap1l1, Faf2, Stx1a, Zfp397, Zmat2, Tvp23b, Abcf2, Llph, Eef1d, Zdhhc13, Tubgcp5, Zfp276, Tle3, Stxbp1, Herc1, Ift140, Ctnnbip1, Atg5, H2bc4, Elp3,
Rmp24, Mafk, 2310011J03Rik, Yae1d1, Caap1, Atrip, Lmtk2, Prps1, Fastk, Med21, Prrc2c, Utp4, Haus8, Ostf1, Ivd, Snx8, Bcl7a, Tma7, Mbtps1, Strip1, Rce1, Cog8, Atxn7l3b, 2810029C07Rik, Skp1,
Bpnt1, Actg1, Peli1, Msn, Acsl4, Trpm4, Mydgf, Traf2, Crls1, Rasl11b, Itgav, Mcfd2, Dcaf17, Esd, Nras, Haghl, Fbxo28, Tbc1d1, Recql, Emc6, Nat8f1, Slc43a3, Gdap2, Ppil4, Cd2bp2,
Gpam, Hint2, Zfp324, Simc1, Pigb, Rnf41, Abcd4, Slc25a30, Ect2, Smg7, Fuca1, Ube2w, Zfp958, Cep192, Ptpra, Hnrnpdl, Atp6ap1, Polr1e, Nelfcd, Nbas, Ext1, Rsl1d1, Ugp2, Bri3bp, Arfgap2,
Tlcd3a, Ppp2r2a, H2-Q8, Phlda3, Phaf1, Trim28, Fech, Usp16, Ndufa1, Hmgn2, Dalrd3, Sarnp, Foxo3, Mir5135, Thop1, Rab33b, Fkbp3, Gm5134, Tpx2, Arsb, Csrp1, Ddx51, Dscc1, Mrps27, Phospho1,
Tmco6, Ift54, Acads, Spi1, Sdhc, Mrps9, Mrpl39, Ehbp1l1, Hat1, Pllp, Zfp36l1, Pot1a, Elf3, Ubn1, H2-Q6, Efr3a, Exosc9, Crebzf, Usp10, Ostm1, Mfsd8, Clcn5, Bclaf1, Cox10, Pofut1,
Pex10, Trnau1ap, 6030458C11Rik, Kcnc3, Acadsb, Wdr91, Puf60, Pcbp2, Ngrn, Adnp2, Prelid1, Clta, Faap20, Anxa5, Zfp846, Rnaset2a, Blm, Proser2, Hgh1, Zfp39, Tbc1d23, 0610040B10Rik, Sh3rf1, Ddx28, Naga,
Snx18, Pak2, Ccdc91, Cnnm3, S100a11, Brat1, Pdcd2, Gpi1, Herc2, Magi3, Fam13b, Polb, Iars1, Galc, Rpusd4, Bcap29, Pdp2, Acer3, Extl3, Nthl1, Hars1, Mrpl15, Gpx4, Clip1, Rps19bp1,
Gyg1, Gsdmd, Ier5, Ncaph2, Helz, Minpp1, Ggt7, Rps13, Top1mt, Gm5617, Mre11a, Zfp862-ps, 1700007L15Rik, Tnfrsf22, Man1a, Sec22a, Entpd4, 2410002F23Rik, AA465934, Ttc27, Slc9a7, Aldh3a2, Eif4g3, Fam124b, Pip4p1,
1700003D09Rik, Mrpl12, Ncoa3, Six1, Coa4, Rabep1, Arpc1a, Il6st, Fhl3, Uggt1, Ccdc85b, Plk3, Ppie, Ciao2a, Wdr33, Ipp, Aprt, Rad54l2, Clybl, Traip, Lrpap1, Ptpn11, Sirt1, Gadd45g, Katna1,
Hacd3, Rfng, Sergef, Cfl2, Paqr8, Zhx3, Vps25, Epn2, Zkscan3, Arcn1, Mir5122, Dek, Fkbp4, Pheta1, Rnf8, Abce1, Cox15, Ssbp1, Tmem158, Pus7, Rabif, Nek9, Tap2, Aldh7a1, Paics,
Prpf4b, Bfar, C87436, Lpgat1, Limk2, Sapcd2, Nop58, Pmpca, Gm17769, Cdc73, Slc39a1, Cep85l, Ndufa7, Exosc6, Tnf, Lsm7, Rexo5, Pigyl, Chd1, Prpf4, Cbr3, Atrn, Fam120c, Psmg1, Eif3c,
Anapc1, Trim11, Surf4, AA414768, Cotl1, Copb1, Cpt1a, Ppp1r15a, Ikbke, Rnf115, Apaf1, Pola1, Cdk7, Lgr4, Snx11, Fmr1, Sipa1, Prep, Zfp827, Abhd16a, Rrp36, Cacfd1, Prkar1a, Cmc1, Wdr6,
Ptcd1, Fancf, Malsu1, Mfsd2a, Ifngr1, Svbp, 1810030O07Rik, Nbeal2, Med15, BC003331, Brap, Kdm2a, Kdm5b, Pola2, Cad, Ost4, Zpr1, Gatd3a, Las1l, Zfp1004, Prox2, Depdc7, Wwtr1, Hmces, Trmt11,
Nans, Hemk1, Mkln1os, Pdss2, Map2k2, Bard1, Lcmt2, St3gal1, Tmem135, Bcar3, Ctnnbl1, Ccdc157, Rabepk, Pptc7, Pold1, Entr1, Med28, Gm15417, Nipsnap2, Daglb, Stk38, Aldh2, Akr1a1, Fam174a, Dtd2,
Gpatch4, Snord12, Itch, Terf1, Eml4, Mzt1, Lrch1, Surf2, Ganab, Trir, Trim68, Tmem45a, Fam89a, Dis3l2, Ndrg1, Metap1d, STRA13, Mtmr2, Zdhhc20, Elk1, Slc16a13, Txn1, Phf11b, Bkgd, Xrcc5,
Spty2d1, 2810454H06Rik, Stard6, Xylt2, Ndufb11, Nipa2, Hax1, Snhg7, Haus2, Klf5, Lyar, Gpsm2, Alas1, Rimkla, Spcs1, Rsl24d1, Nudc, Mtr, Arfgap1, Spc24, Tmem175, Dubr, Rhoa, Tnfaip1, Myo1e,
Lyl1, Nrep, Pinx1, Qsox1, Slc66a1, Mettl25, Capza2, Cep70, Ccdc97, Psmg3, Cep295, Tprkb, Mapre1, Naip7, Glod4, Supt5, Thyn1, Sack1d, Zscan21, Epb41l2, Luzp1, Mindy3, Rpl37, Tsr3, Bcl3,
Cdca8, Lmf2, Snrnp40, Samhd1, Tada1, Ssbp4, BC037034, Sdf2l1, Ak3, Secisbp2l, Ap5z1, Ubxn8, Alkbh1, Ube3b, Wdr20, Pclaf, Tgs1, Lin9, Nudt16l1, Dok1, Tmco1, Rpap1, Golga1, Trappc11, Rpl15, Elavl1,
Psmb5, Iqcc, Dcaf10, Tprn, Snhg26, Smad7, Gpatch11, Zcchc2, Chuk, Lmbrd1, Bola3, Ttc38, Ndufs5, Ddx52, Mageh1, Zfp346, Zfp426, Emg1, 4930520O04Rik, Myo1g, Fbxo38, Efr3b, Slc25a34, Ppm1f, AI480653,
Llgl2, 2410012E07Rik, Cab39, Mrps18a, Eea1, Vamp2, Snap23, Cdc42, Acyp1, Stard4, Wdr48, Rhob, Ankrd37, Ca12, Asb3, Ube2d1, Nup42, Rbis, Amer3, Opa1, Uchl5, Hmox1, Akr1c13, Mesd, Mbnl2,
Prnp, Mix23, Mtch2, Atp6ap2, Slc38a10, Plk2, Sclt1, Il1rap, Primpol, Sumo1, Klc1, Ppp1r2, Cdc42ep3, Rhod, Kat2a, Cep72, Araf, Plscr3, Cops9, Wsb1, Ebi3, Scrib, Rint1, Ndufa12, Mettl21a,
Stk4, Ormdl1, Tspyl3, Mtfr1l, Jtb, Psip1, Klhl36, Soat1, Eef2, Cox7a2, Tspan13, Zup1, Jrk, Itpripl1, Zfp932, Zfp251, Hgs, Pank4, Fahd2a, Ring1, Rpain, Pcid2, Ncbp2as2, Lrch3, Cdc20,
Por, Pias1, Coro1c, Zmym1, Chchd7, Ndufaf2, Diablo, Xrcc6, Fbxo21, Nutf2-ps1, Stau1, Clk2, Uap1, Chmp7, App, Sesn3, Tmem97, Nptn, A430005L14Rik, Snhg9, Orai3, Gnpda1, Ruvbl1, Arhgap26, Tefm,
Pnpla2, Slc15a4, Fmn2, Ufl1, Mboat1, G2e3, Rapgef6, Cyb5d2, Sepsecs, Nrarp, Tgfbrap1, Cnot11, Slc35f6, Orc4, Nrros, Dusp3, Ciapin1, Phc3, Lig3, Tmem80, Coq7, Cstb, Gatc, Ccdc134, Imp3,
Fbxo34, Tiprl, Wrn, Nop9, Abcc1, Mx2, Mettl16, Eif2ak1, Mrs2, Abca9, Osgin2, Irf2bp1, Plekhb2, Tra2a, Blmh, Slc4a2, Pcmtd1, Mef2b, Atp5mc3, Zranb2, Mettl6, Rpusd2, Tor1a, Tomm5, Hic2,
Taf12, Ginm1, Rnps1, Mir320, Ndufb10, Dis3, Selenof, Uck1, Mettl14, 4933406I18Rik, 4930465K10Rik, Ptpn1, Pts, Zfp414, Clpp, Mapk1ip1, Usp19, Armc10, Ubxn11, Nsrp1, Usp4, Eif3i, Dnajc1, Ptgr2, Pih1d1,
Specc1, Ddx27, Prmt2, Egr1, Sympk, Mta2, Anp32a, 2210408F21Rik, Mcu, Atad5, Nufip1, Top1, Pdcd5, Sco1, Adck2, H2-Q7, Nin, Hmgcr, Srfbp1, Lpcat4, Ankrd27, Chchd1, Pole4, Guf1, Rela,
Arap1, Tfrc, Kif4, Fbxl18, Cenpi, Osbpl11, Obi1, Parpbp, Slc12a9, Ccdc127, Tnfrsf12a, Fignl1, Asrgl1, Nfx1, Map3k12, Skic8, Pigk, Setdb2, Rhof, Atp11b, Samm50, Galk1, Wbp4, Snx3, Ptpa,
AI506816, Cd81, Slain2, Apeh, Tfcp2, Smim10l1, Tatdn3, Daam1, Dusp23, Slf2, Fh1, Otud6b, Lrp11, Scyl1, Pex6, Isoc2a, Zfp456, Ilkap, Tmem154, Csf2rb, Pigs, Cog1, Fbxl8, Tbc1d7, Eif3g,
Rnf166, Rpl36al, Rhog, Madcam1, Mbd1, Alg14, Hddc2, Ciz1, Armc6, Cyp4f41-ps, Rpl36, Sos1, Golm1, Smtn, Rfwd3, Rpsa, Acad12, Mtrr, Marchf5, Lyset, Sephs2, Anapc13, Cenpw, Mms22l, Esrra,
Spast, Ptpn6, Nupr2, Cd2ap, Rab24, Grcc10, Ddb2, Ska3, Maged1, Kctd3, Ppp4c, Zfp688, Zfp280b, Cyc1, Cdc7, Unc119, Eeig1, Dcaf12, Tmem35b, Rnf10, Gorasp2, Ubr1, Pgrmc1, Rpap2, Fbxl3,
Tyk2, Zfp961, Mtf2, Rbm8a, Slc35a1, Cyp20a1, Sdha, Mutyh, Serhl, Pdha1, Gemin2, Il10ra, Ndufb8, Atp5f1c, Zfp148, Cops6, Pam16, Nkapl, Grsf1, Lrrfip2, Snx29, Stx12, Taf4b, Ryk, Abcf1,
Olfml3, Zbtb45, Slc66a3, Lamtor1, Gtf2e2, 2810002D19Rik, Nars1, Ap5m1, Isl2, Antxr2, Farsa, Dpp9, Arpp19, Enc1, Acad10, Ccdc43, Rpa2, Phtf1, Ifi27l2a, Hmgn3, Ptcd2, Cenpa, Trub1, Pdia4, Mcat,
Katnip, Ttc28, Gfer, Pik3r1, Zfp12, 2900060B14Rik, Bcl2a1b, Nol6, Ppp2cb, Sppl2a, Zc3h6, Sdcbp, Zmiz1, Ube2g2, Gm16062, Senp6, 6330549D23Rik, Immp2l, Gzf1, Tbcb, Inca1, Zfp322a, Pde12, Etv3, Dhx36,
Fbxl5, Bscl2, Snrpa, Pla2g12a, Pde7a, Zcchc7, Zfp867, Mdh2, Arl4d, Zbtb33, Ccm2, 1110006O24Rik, Ankra2, Ppp4r2, Ythdf1, Inka2, Ube2t, Pdk1, Atf7, Rcn2, Tmem128, Cd9, Chtop, Gm6644, AU041133,
Pdia6, Chmp2b, Blvra, Orc3, Rpap3, Ccser2, Zfp457, Eral1, Rps15, Gabpb2, Dvl2, Myzap, Helb, D17H6S53E, Crtc3, Ndufv3, Rbm14, Srp14, Ints8, Ctbs, Tor1b, Relch, Exosc1, Lman1, Eif4e3,
Dus3l, Smyd3, Trnt1, Sugp1, Tmem50b, Nploc4, 9330159M07Rik, Commd2, Snupn, Rbm7, Depdc1b, Coa8, Ehd3, Zfp781a, Tm2d1, Ints14, Rbm27, BC020402, Pcdh17, Ash2l, Bach1, Rps8, Poli, Smpd1, Nemf,
Ccndbp1, Mccc2, Snrnp25, Btaf1, Lactb2, Ubxn2a, Gss, Gars1, Lsm12, Asnsd1, Gpr180, Bmp8a, Ddit4l, Glb1l, Neil3, Vcpkmt, Gtse1, Cmtr1, Gapdh, Kyat1, Zfp68, Myo19, Mbd2, Ptpn9, Gga3,
Mmaa, Hypk, Zdhhc24, Mphosph8, Slc26a11, Hells, AI848285, Rpl13, Plekho2, Kdelr2, Pogk, Tmem208, Cbx1, Lman2, Zfp592, Gmppb, Zfp157, Ppan, Cd19, Acox1, B4galt3, Mtg2, Mical1, Drg2, Hgsnat,
Mageb3, Spidr, Nolc1, Zfp865, Tmem256, Pomgnt1, Sccpdh, Sbds, 1810024B03Rik, Pik3r4, Amacr, Rgmb, Them4, Inpp1, Uros, E2f1, Sec22b, Ndufaf7, Wdr76, Mtif2, Rxylt1, Ptprj, Tmem164, Rps9, Rpl10,
Ccdc88b, Pkd2l2, Rnf169, Eif2b1, Adprm, Pisd, Dld, Jak1, Map2k3, BC029214, Pmm1, Mfng, Gemin7, 2310015A10Rik, Prkab1, Cabin1, C2cd2l, Umps, Cherp, Polr3h, Umad1, Fbxo48, Sir2l1, Clec2g, 2610507I01Rik,
Clasrp, Mtcp1, Gipc1, Syne2, Acp1, Prpf8, AU022252, Taldo1, Dnajc30, Ola1, Kbtbd3, Rnf24, Chka, Pank2, Samd8, Clcc1, Slc35b3, Mmab, Atr, Sanbr, Ube2l3, Tbca, Fhl4, Timm50, Abhd6, Ano6,
4930473A02Rik, Ncoa7, Hip1r, Bhlhb9, Ik, Vps4b, Tmem59, Suv39h1, Ap3m1, 8430429K09Rik, Cnp, Cebpd, C920021L13Rik, Pole, Pum1, Baz1a, Sdhaf4, Rraga, 3300002I08Rik, Gm19710, Fam89b, Mrps35, Kif1b, Efhd2, Fau,
Trpm7, Ficd, Ncstn, Hps5, Gatad1, Faap100, Brd3, Ppa1, Paip2b, Jpt1, Zfp692, Ccdc137, Rbl1, Elp6, Hmx2, Fbxo44, Mtmr9, Cept1, Crot, Atl2, B230219D22Rik, Pnpla3, Ist1, Atp6v1g1, Cutc,
Mthfd1, 2210408I21Rik, Abi2, Rnf103, Ksr2, Rb1cc1, Mfn1, Polq, Fbxw17, 2610035D17Rik, R3hcc1l, Mfap1a, 4632427E13Rik, Gm14023, Rmdn3, Zfp869, Afg3l2, Enho, Dhdh, Gbp4, Phf1, Vps16, Uqcrc2, Sirt4, Fktn,
Pip4k2c, Jpt2, Slc7a6, Gpr55, Ankfy1, Xpot, Pabpc1, Trim26, Bub1, ADSS, Srsf11, Haus4, Luc7l3, Emc8, Pikfyve, Dmac2l, Aptx, Sh3bp1, Swi5, AI987944, B130034C11Rik, Entpd7, Luc7l2, Zbtb43, Slc27a4,
Sord, Lpar2, Idh3b, Itpr1, Clec2i, Sufu, Sec24c, Ubap1, Fem1b, Bin2, Akap10, Zfyve27, Polr2i, Ube2b, Zscan12, Hps6, Dnase2a, Gramd2b, Abhd12, Pex1, Uqcrb, Zfp784, Rrn3, Zfp382, Csrnp2,
Ssr1, Eif2ak2, Ptrh2, Abraxas1, Gsn, Abhd10, Ipo9, Zfp593, Slc35g1, Rnf2, Fbf1, Zfp637, Taf10, Ttc3, E2f4, Wdr62, 0610030E20Rik, Utp18, Hmgcl, Zbtb48, Epop, Usp24, Osbpl1a, Pkd1, Plxna1,
Rcsd1, Ddx3x, 9530051G07Rik, Ctnnal1, Bacc1, Tipin, Cript, Serf2, Usp21, Mrm3, Ndst2, Spc25, Zbtb11os1, Pdxdc1, Edem2, Adam10, Ccdc51, Thoc3, Zfp473, Srpk1, Ncf1, Pex7, Rpl37a, Sema7a, Dnajc25,
Arl16, Fgd3, Fhod1, Elac1, Nek7, Bcas2, Jmjd6, 1810014B01Rik, Myd88, Bag2, Wapl, Prdx4, Kctd6, Aldh4a1, Cpne1, Arid1b, Trak2, Cmtm6, Slc25a40, Pttg1ip, Ppp1r21, N4bp2l1, Dpf2, Mreg, Rbm6,
Dele1, Tomm34, R3hdm4, Vps9d1, Ttf2, Mcrip1, Emc10, Chrac1, Mrpl43, Pdcd11, Atox1, Cenpc1, 2810408M09RIK, Slc25a33, Arl8b, Zfp930, Ing5, Tk2, 1700066M21Rik, Xtbd1, Anxa6, Esco2, Trim24, Arrdc1, Selenok,
Vbp1, Cnih2, Cemip2, 2810001G20Rik, Fermt3, Ago1, Kif23, Tet3, Oxsr1, Cat, Ptges3, Usp46, Tmem209, Cyria, Gmps, Rpe, Gsk3b, Sppl2b, Rgp1, Wdr5, Slc25a44, Tmem234, P4ha1, Slc50a1, Dpp3,
Pgm3, Srsf6, Xpc, Ndufb2, Bcl2l11, Shld2, Abtb2, Manba, Eci1, Tysnd1, Trmu, Fam117b, Wdr43, Dlst, Ndufs3, Grb2, Lmf1, Lrp4, Fgl2, Sgsh, Gpcpd1, Rpl27a, Zfp266, Chd1l, Uvssa,
Rps14, Hmga1, Mier2, Rps6ka5, Eif2d, Spag5, Tecpr2, Sec61a2, Mtch1, Abtb3, Rhoc, Gtf2h3, Tmed3, Scaper, Dip2b, Atp10d, Dcp1a, Luc7l, Fam219b, Tcaim, L2hgdh, Il4ra, Bltp1, Tubb3, Micos13,
Dnajc17, Htatsf1, Plekhf2, Slc38a6, Mkln1, Nfyb, C1galt1c1, Pdss1, Tmem41a, Mrps26, Ctss, Kars1, Mrps2, Adamts10, Tmem9b, Tecr, Tap1, Zfp62, Rpl14, Anxa11, Ythdf2, 4930579G24Rik, 4921524J17Rik, Cox5b, Ndufs6,
Pitpnc1, Scfd1, Ulk2, Dhrs7, Cnbp, 1700113A16Rik, Tfip11, Eif2b3, H2-M3, Eef1akmt2, Thap3, Rala, Sike1, Ap1g1, Trappc6b, Slf1, Bbs10, Rwdd1, Hnrnpll, Slc29a3, Fbxw11, Ap4b1, Slfnlnc, Kctd13, Tango2,
Sod1, Pacsin2, Ecd, Tigar, Pomp, Ino80c, Mpzl1, 6820431F20Rik, A330035P11Rik, Ergic3, Pwp2, Trappc4, Ppp3cc, Atad2b, Wwp1, Saal1, Dsn1, Ss18l1, Slc35h1, Gemin5, Timm44, Dynlrb1, Arhgap18, Crcp, Ggta1,
Slc7a6os, Arid5a, Rpl4, Mir2861, Rnf135, Cdk10, Adam9, Ubxn7, 4933433G15Rik, Polr2j, Plekhh3, Gtf2a2, Copg2, Tbc1d12, Ptar1, Csnk1d, Smim7, Ramac, Mafg, Nfkbiz, Mphosph6, Ttll12, Slc38a12, Hacd2, Alkbh5,
Apbb3, Wdr82, Fbxl20, Ensa, Sltm, Il6ra, Snx6, Nagk, Commd6, Pik3cb, Kif5b, BC029722, Pxk, Pdcl, Ddi2, Gpr19, Rab43, Slc35a3, Ddb1, Dbi, Ube2g1, Sdhb

Gene set: ZMIZ1 CH12.LX mm9
